# cholesterol-protein transferase activity

Organism: Bos taurus
Source: Gene Ontology annotations
Aspect: molecular function
Evidence codes: IEA electronic annotation

Catalysis of the reaction: cholesterol + glycyl-L-cysteinyl-[protein] + H+ = [protein]-C-terminal glycyl cholesterol ester + N-terminal L-cysteinyl-[protein].

Genes annotated directly (1):
- SHH (sonic hedgehog signaling molecule): enables, IEA

Identifier: GO:0140853
Parent terms: is a transferase activity; is a catalytic activity, acting on a protein
